GSK-690693
Homo sapiens, DGIdb

Targets (17):
- AKT1 (AKT serine/threonine kinase 1): inhibitor; ChEMBL
- PRKACG (protein kinase cAMP-activated catalytic subunit gamma): inhibitor; ChEMBL
- AKT2 (AKT serine/threonine kinase 2): inhibitor; ChEMBL
- PRKCG (protein kinase C gamma): inhibitor; ChEMBL
- PRKCD (protein kinase C delta): inhibitor; ChEMBL
- PRKCB (protein kinase C beta): inhibitor; ChEMBL
- PRKCQ (protein kinase C theta): inhibitor; ChEMBL
- PRKACB (protein kinase cAMP-activated catalytic subunit beta): inhibitor; ChEMBL
- PRKCA (protein kinase C alpha): inhibitor; ChEMBL
- AKT3 (AKT serine/threonine kinase 3): inhibitor; ChEMBL
- PRKCI (protein kinase C iota): inhibitor; ChEMBL
- PRKCZ (protein kinase C zeta): inhibitor; ChEMBL
- PRKACA (protein kinase cAMP-activated catalytic subunit alpha): inhibitor; ChEMBL
- PRKD3 (protein kinase D3): inhibitor; ChEMBL
- PRKCH (protein kinase C eta): inhibitor; ChEMBL
- PRKD1 (protein kinase D1): inhibitor; ChEMBL
- PRKCE (protein kinase C epsilon): inhibitor; ChEMBL
